Organism: Homo sapiens
Source: Alliance of Genome Resources disease annotations
Evidence codes: IAGP association of genotype and phenotype

Associated genes (1):
- EDAR (ectodysplasin A receptor): implicated, IAGP

Disease: ectodermal dysplasia 10B
A hypohidrotic ectodermal dysplasia that has material basis in homozygous or compound heterozygous mutation in the EDAR gene on chromosome 2q13.
Identifier: DOID:0111665
Synonyms: AUTOSOMAL RECESSIVE HYPOHIDROTIC ECTODERMAL DYSPLASIA SYNDROME; ECTD10B; ectodermal dysplasia 10B, hypohidrotic/hair/nail type, autosomal recessive; ECTODERMAL DYSPLASIA 10B, HYPOHIDROTIC/HAIR/TOOTH TYPE, AUTOSOMAL RECESSIVE; EDA
Parent terms: is a autosomal recessive disease; is a hypohidrotic ectodermal dysplasia
